# fibrinolysis

Organism: Gallus gallus
Source: Gene Ontology annotations
Aspect: biological process
Evidence codes: IBA biological aspect of ancestor; IEA electronic annotation

A process that solubilizes fibrin in the bloodstream of a multicellular organism, chiefly by the proteolytic action of plasmin.

Genes annotated directly (7):
- FGA (fibrinogen alpha chain): involved in, IBA
- CPB2 (carboxypeptidase B2): involved in, IEA
- FGB (fibrinogen beta chain): involved in, IBA; IEA
- FGL1B (fibrinogen like 1B): involved in, IBA
- FGG (fibrinogen gamma chain): involved in, IEA
- PLG (plasminogen): involved in, IBA; IEA
- LOC428593 (plasminogen-like): involved in, IBA; IEA

Identifier: GO:0042730
Parent terms: is a negative regulation of blood coagulation
